Organism: Homo sapiens
Source: PanelApp Australia gene panels (green: diagnostic grade; amber: borderline; red: low evidence)

Genes on the panel (95):
- WT1 (WT1 transcription factor): green, (monoallelic; Denys-Drash syndrome, MIM# 194080; Frasier syndrome, MIM#136680)
- YRDC (yrdC N6-threonylcarbamoyltransferase domain containing): green, (biallelic; Galloway-Mowat syndrome) PMID:31481669
- PODXL (podocalyxin like): green, (both monoallelic and biallelic; Nephrotic syndrome)
- ARHGAP24 (Rho GTPase activating protein 24): red, (monoallelic; FSGS, MONDO:0005363, ARHGAP24-related) PMID:21911940
- ITGB4 (integrin subunit beta 4): red, (biallelic; Epidermolysis bullosa, junctional, with pyloric atresia, MIM#226730) PMID:10873890
- NUP85 (nucleoporin 85): green, (biallelic; Nephrotic syndrome, type 17, MIM#618176) PMID:30179222
- NUP133 (nucleoporin 133): green, (biallelic; Nephrotic syndrome, type 18, MIM#618177) PMID:30179222
- SYNPO2 (synaptopodin 2): red, (biallelic; Nephrotic Syndrome MONDO:0005377) PMID:36847718 PMID:33615072
- CFHR5 (complement factor H related 5): red, (monoallelic; Nephropathy due to CFHR5 deficiency, MIM#614809) PMID:30844074 PMID:30197990
- TBC1D8B (TBC1 domain family member 8B): green, (x-linked; Nephrotic syndrome, type 20, MIM# 301028) PMID:30661770
- COL4A4 (collagen type IV alpha 4 chain): green, (unknown); (both monoallelic and biallelic (but biallelic mutations cause a more severe disease form); Alport syndrome 2, autosomal recessive, 203780; Thin basement membrane nephropathy (TBMN), AD) PMID:17942953 PMID:24052634
- TP53RK (TP53 regulating kinase): green, (biallelic; Galloway-Mowat syndrome 4, MIM# 617730) PMID:28805828 PMID:30053862
- ARHGDIA (Rho GDP dissociation inhibitor alpha): green, (unknown)
- DGKE (diacylglycerol kinase epsilon): green, (biallelic; Nephrotic syndrome, type 7, MIM# 615008) PMID:23274426 PMID:23542698
- SMARCAL1 (SNF2 related chromatin remodeling annealing helicase 1): green, (unknown)
- NPHS2 (NPHS2 stomatin family member, podocin): green, (biallelic; Nephrotic syndrome, type 2 (MIM#600995), AR) PMID:32467597 PMID:30260545 | red, (unknown)
- WDR4 (WDR4 tRNA N7-guanosine methyltransferase non-catalytic subunit): green, (biallelic; Galloway-Mowat syndrome 6, OMIM #618347)
- COQ8B (coenzyme Q8B): green, (biallelic; Nephrotic syndrome, type 9, MIM#615573) PMID:24270420
- ANLN (anillin, actin binding protein): amber, (monoallelic; Focal segmental glomerulosclerosis 8, OMIM #616032) PMID:24676636 PMID:30002222
- PTPRO (protein tyrosine phosphatase receptor type O): green, (biallelic; Nephrotic syndrome, type 6, MIM# 614196) PMID:21722858 PMID:34546508
- TTC21B (tetratricopeptide repeat domain 21B): green, (biallelic; Glomerular disorder (MONDO:0019722), TTC21B-related) PMID:35289079 PMID:26940125
- LAGE3 (L antigen family member 3): green, (x-linked; Galloway-Mowat syndrome 2, X-linked, MIM# 301006) PMID:28805828
- KAT2B (lysine acetyltransferase 2B): red, (biallelic; steroid-resistant nephrotic syndrome MONDO:0044765, KAT2B-related) PMID:39366742
- DAAM2 (dishevelled associated activator of morphogenesis 2): green, (biallelic; Nephrotic syndrome, type 24, MIM# 619263; steroid-resistant nephrotic syndrome (SRNS)) PMID:33232676 PMID:38860410
- NOS1AP (nitric oxide synthase 1 adaptor protein): green, (biallelic; Nephrotic syndrome, type 22, MIM# 619155)
- LMNA (lamin A/C): red, (monoallelic; Familial partial lipodystrophy; FSGS) PMID:24080738
- ALMS1 (ALMS1 centrosome and basal body associated protein): green, (unknown)
- NUP107 (nucleoporin 107): green, (biallelic; Galloway-Mowat syndrome 7, MIM# 618348) PMID:28280135 PMID:28117080
- TPRKB (TP53RK binding protein): green, (biallelic; Galloway-Mowat syndrome 5, OMIM #617731) PMID:28805828 PMID:30053862
- SGPL1 (sphingosine-1-phosphate lyase 1): green, (biallelic; RENI syndrome (MIM#617575)) PMID:28165343 PMID:28165339
- COL4A2 (collagen type IV alpha 2 chain): red, (monoallelic; Brain small vessel disease 2, MIM#614483)
- SCARB2 (scavenger receptor class B member 2): green, (biallelic; Progressive Myoclonus Epilepsy, MONDO:0020074; Epilepsy, progressive myoclonic 4, with or without renal failure, MIM #254900) PMID:18308289 PMID:18424452
- NUP93 (nucleoporin 93): green, (biallelic; Nephrotic syndrome, type 12, MIM#616892) PMID:26878725
- KIRREL1 (kirre like nephrin family adhesion molecule 1): amber, (biallelic; Nephrotic syndrome, type 23, MIM# 619201) PMID:31472902
- LCAT (lecithin-cholesterol acyltransferase): green, (biallelic; Norum disease, MIM#	245900)
- NPHS1 (NPHS1 adhesion molecule, nephrin): green, (unknown)
- TRPC6 (transient receptor potential cation channel subfamily C member 6): green, (monoallelic; Glomerulosclerosis, focal segmental, 2, MIM# 603965) PMID:15879175 PMID:15924139
- CD151 (CD151 molecule (Raph blood group)): green, (biallelic; Nephropathy with pretibial epidermolysis bullosa and deafness, MIM#609057) PMID:15265795 PMID:29138120 | red, (biallelic; Nephropathy with pretibial epidermolysis bullosa and deafness, MIM#609057) PMID:15265795 PMID:29138120
- FN1 (fibronectin 1): green, (monoallelic; Glomerulopathy with fibronectin deposits 2, MIM#	601894) PMID:18268355 | red, (unknown)
- NUP37 (nucleoporin 37): red, (biallelic; Nephrotic syndrome) PMID:30179222
- CUBN (cubilin): green, (unknown) | red, (unknown)
- P3H2 (prolyl 3-hydroxylase 2): green, (biallelic; Myopia, high, with cataract and vitreoretinal degeneration (MIM# 614292); Proteinuria, P3H2-related MONDO:0003634) PMID:35499085
- WDR73 (WD repeat domain 73): green, (unknown)
- MYO1E (myosin IE): green, (biallelic; Glomerulosclerosis, focal segmental, 6, MIM# 614131) PMID:21756023 PMID:31520189
- FAT1 (FAT atypical cadherin 1): green, (biallelic; Focal segmental glomerulosclerosis (MONDO:0100313), FAT1-related) PMID:30862798 PMID:26905694
- PAX2 (paired box 2): green, (monoallelic; Glomerulosclerosis, focal segmental, 7, MIM#616002) PMID:24676634
- PRDM15 (PR/SET domain 15): amber, (biallelic; Steroid resistant nephrotic syndrome) PMID:31950080
- NUP160 (nucleoporin 160): green, (biallelic; Nephrotic syndrome, type 19, MIM#618178) PMID:30179222
- KANK1 (KN motif and ankyrin repeat domains 1): red, (biallelic; Nephrotic syndrome) PMID:25961457
- ITSN2 (intersectin 2): green, (biallelic; Nephrotic syndrome)
- AVIL (advillin): green, (biallelic; Nephrotic syndrome, type 21 MONDO:0032826) PMID:29058690
- COL4A1 (collagen type IV alpha 1 chain): green, (monoallelic; Angiopathy, hereditary, with nephropathy, aneurysms, and muscle cramps, MIM#611773)
- LAMB2 (laminin subunit beta 2): green, (biallelic; Pierson syndrome, MIM# 609049; Nephrotic syndrome, type 5, with or without ocular abnormalities, MIM# 614199) PMID:14136829 PMID:15372515
- OSGEP (O-sialoglycoprotein endopeptidase): green, (biallelic; Galloway-Mowat syndrome 3, MIM# 617729) PMID:28805828 PMID:28272532
- KANK2 (KN motif and ankyrin repeat domains 2): green, (biallelic; Nephrotic syndrome, type 16, MIM#617783) PMID:25961457
- APOE (apolipoprotein E): green, (monoallelic; Lipoprotein glomerulopathy, MIM#611771) PMID:18077821 PMID:28966924
- ACTN4 (actinin alpha 4): green, (monoallelic; Glomerulosclerosis, focal segmental, 1, MIM#603278) PMID:26740551 PMID:22351778
- NUP205 (nucleoporin 205): amber, (biallelic; Nephrotic syndrome, type 13, MIM#616893) PMID:26878725 PMID:31306055
- COL4A5 (collagen type IV alpha 5 chain): green, (x-linked; Alport syndrome 1, X-linked, MIM# 301050)
- AMN (amnion associated transmembrane protein): green, (biallelic; Megaloblastic anemia-1, Norwegian type, MIM#261100) PMID:15024727
- TRIM8 (tripartite motif containing 8): green, (monoallelic; Focal segmental glomerulosclerosis and neurodevelopmental syndrome, MIM# 619428; Intellectual disability) PMID:30244534 PMID:32193649
- CLCN5 (Cl-/H+ antiporter 5): green, (x-linked; Dent disease, MIM#300009; Proteinuria, low molecular weight, with hypercalciuric nephrocalcinosis, MIM#308990) | red, (unknown)
- GALNT14 (polypeptide N-acetylgalactosaminyltransferase 14): red, (monoallelic; IgA Nephropathy, susceptibility to, MONDO:0100555, GALNT14-related) PMID:40153534
- GON7 (GON7 subunit of KEOPS complex): green, (biallelic; Galloway-Mowat syndrome 9, MIM# 619603) PMID:31481669
- CD2AP (CD2 associated protein): green, (both monoallelic and biallelic (but biallelic mutations cause a more severe disease form); focal segmental glomerulosclerosis 3, susceptibility to MONDO:0011917) PMID:30612599 PMID:17713465
- MAGI2 (membrane associated guanylate kinase, WW and PDZ domain containing 2): green, (biallelic; Nephrotic syndrome, type 15, MIM# 617609) PMID:27932480 PMID:25108225
- MYH9 (myosin heavy chain 9): green, (unknown); (monoallelic; Macrothrombocytopenia and granulocyte inclusions with or without nephritis or sensorineural hearing loss, MIM# 155100)
- COQ2 (coenzyme Q2, polyprenyltransferase): green, (biallelic; Coenzyme Q10 deficiency, primary, 1, MIM# 607426; MONDO:0011829) PMID:16400613 PMID:17332895
- CRB2 (crumbs cell polarity complex component 2): green, (biallelic; Ventriculomegaly with cystic kidney disease, MIM# 219730) PMID:25557780 PMID:33687977
- EHD1 (EH domain containing 1): amber, (biallelic; Inherited renal tubular disease, MONDO:0015962, EHD1-related) PMID:35149593
- MEFV (MEFV innate immunity regulator, pyrin): amber, (biallelic; Familial Mediterranean fever MIM#134610; Familial Mediterranean fever MIM#249100)
- COQ6 (coenzyme Q6, monooxygenase): green, (unknown)
- ITGA3 (integrin subunit alpha 3): green, (biallelic; Interstitial lung disease, nephrotic syndrome, and epidermolysis bullosa, congenital, MIM# 614748) PMID:22512483 PMID:25810266
- PDSS2 (decaprenyl diphosphate synthase subunit 2): green, (unknown)
- GLA (galactosidase alpha): green, (x-linked; Fabry disease, MIM#	301500) PMID:18033242
- RCAN1 (regulator of calcineurin 1): amber, (monoallelic; Focal segmental glomerulosclerosis MONDO:0100313, RCAN1-related) PMID:33863784
- INF2 (inverted formin 2): green, (monoallelic; Charcot-Marie-Tooth disease, dominant intermediate E, MIM# 614455; Glomerulosclerosis, focal segmental, 5, MIM# 613237) PMID:22187985 PMID:30680856
- COL4A3 (collagen type IV alpha 3 chain): green, (unknown); (both monoallelic and biallelic; Alport syndrome 2, autosomal recessive, MIM# 203780; Alport syndrome 3, autosomal dominant, MIM# 104200)
- LRP2 (LDL receptor related protein 2): green, (biallelic; Donnai-Barrow syndrome, MIM#222448)
- TNS2 (tensin 2): green, (biallelic; Nephrotic syndrome) PMID:29773874
- DLC1 (DLC1 Rho GTPase activating protein): green, (biallelic; Neprhotic syndrome) PMID:29773874
- OCRL (OCRL inositol polyphosphate-5-phosphatase): green, (x-linked; Dent disease 2, MIM#300555; Lowe syndrome, MIM#309000) | red, (unknown)
- XPO5 (exportin 5): red, (biallelic; Nephrotic syndrome) PMID:26878725
- COQ8A (coenzyme Q8A): red, (unknown; Coenzyme Q10 deficiency, primary, 4, MIM#612016)
- APOL1 (apolipoprotein L1): amber, (biallelic; {Glomerulosclerosis, focal segmental, 4, susceptibility to}, MIM#612551) PMID:20647424 PMID:24206458
- MAFB (MAF bZIP transcription factor B): green, (monoallelic; Multicentric carpotarsal osteolysis syndrome, OMIM#166300) PMID:29396697
- KANK4 (KN motif and ankyrin repeat domains 4): red, (biallelic) PMID:25961457
- LAMA5 (laminin subunit alpha 5): green, (biallelic; Nephrotic syndrome, type 26 620049) PMID:29534211 PMID:16790509
- SPRY2 (sprouty RTK signaling antagonist 2): red, (monoallelic; {?IgA nephropathy, susceptibility to, 3}	MIM#616818) PMID:25782674
- LMX1B (LIM homeobox transcription factor 1 beta): green, (monoallelic; Nail-patella syndrome (MIM#161200), MONDO:0008061; LMX1B-related nephropathy) PMID:27450397 PMID:32457516 | red, (unknown)
- IL1RAP (interleukin 1 receptor accessory protein): red, (biallelic; Steroid-sensitive nephrotic syndrome) PMID:31954058
- ITSN1 (intersectin 1): green, (biallelic; Nephrotic syndrome)
- EMP2 (epithelial membrane protein 2): amber, (biallelic; nephrotic syndrome, type 10 MONDO:0014373) PMID:24814193 PMID:31508419
- PLCE1 (phospholipase C epsilon 1): green, (biallelic; Nephrotic syndrome, type 3, MIM# 610725) PMID:17086182 PMID:18065803
- CFH (complement factor H): red, (both monoallelic and biallelic; Complement factor H deficiency, MIM#609814)

Panel: Renal Glomerular Disease_SuperPanel
Parent terms: is a Renal and urinary tract disorders
